Relations of Homo sapiens USO1 in MSigDB transcription factor motif sets, through Pathway Commons

USO1 has its expression controlled by AHR; FOXO4; LEF1; MYOD1; NRF1; PBX1; REPIN1; STAT5A; TCF3; TFAP4; XBP1; ZEB1.